GO term: mitral valve morphogenesis
Species: Gallus gallus
Database: Gene Ontology annotations
Description: The process in which the structure of the mitral valve is generated and organized.
Identifier: GO:0003183
Parent terms: is a atrioventricular valve morphogenesis; part of mitral valve development
Child terms with annotated genes: mitral valve formation (2)
Aspect: biological process
Evidence codes: IEA electronic annotation; ISA sequence alignment

Genes annotated directly (1):
- ATVR1 (serine/threonine-protein kinase receptor): involved in, IEA; ISA PMID:10885742

Genes annotated directly: involved in, IEA (7):
A0A8V0XY91, ADAMTS19, BMPR1A, BMPR2, DCHS1, SMAD6, TWIST1

Further genes annotated to more specific terms (2):
ZFPM1 NOTCH1
